BIOCARTA_ECM_PATHWAY
Homo sapiens, MSigDB C2, Enrichment Map gene sets

Genes (16):
ARHGAP5, FYN, HRAS, ITGB1, MAP2K1, MAPK1, MAPK3, MYL2, PFN1, PIK3CA, PIK3R1, RAF1, RHOA, ROCK1, SHC1, TLN1
